Organism: Rattus norvegicus
Source: Alliance of Genome Resources disease annotations
Evidence codes: IEA electronic annotation

Associated genes (1):
- Atp9a (ATPase phospholipid transporting 9A): implicated via orthology, IEA based on ATP9A (Hsa), Atp9a (Mmu)

Disease: neurodevelopmental disorder with poor growth and behavioral abnormalities
An autosomal recessive intellectual developmental disorder that is characterized by global developmental delay, moderately to severely impaired intellectual development, often with absent speech, and behavioral abnormalities, including hyperactivity, short attention span, and ADHD and that has material basis in homozygous or compound heterozygous mutation in the ATP9A gene on chromosome 20q13.
Identifier: DOID:0081444
Synonyms: NEDGBA
Parent terms: is a autosomal recessive intellectual developmental disorder; is a Growth Disorders
